GOBP_CYTOCHROME_METABOLIC_PROCESS
Homo sapiens, MSigDB 2026.2.Hs, GO biological process

cytochrome metabolic process

Exact source: GO:1903604

Members (7):
- AMBP (alpha-1-microglobulin/bikunin precursor)
- CYP2S1 (cytochrome P450 family 2 subfamily S member 1)
- CYP2U1 (cytochrome P450 family 2 subfamily U member 1)
- CYP2W1 (cytochrome P450 family 2 subfamily W member 1)
- CYP3A43 (cytochrome P450 family 3 subfamily A member 43)
- CYP4F11 (cytochrome P450 family 4 subfamily F member 11)
- HCCS (holocytochrome c synthase)
